Relations of Homo sapiens ADAM33 in curated interaction databases, through Pathway Commons

ADAM33 interacts with ADAM10 (BioGRID) [PMID 33961781]; ADAM15 (IntAct/BioGRID) [PMID 28514442, 33961781]; ADAMTS2 (BioGRID) [PMID 33961781]; AMIGO1 (IntAct/BioGRID) [PMID 28514442]; ANKRD46 (IntAct/BioGRID) [PMID 28514442]; AQP9 (BioGRID) [PMID 32296183]; ASB7 (IntAct/BioGRID) [PMID 28514442, 33961781]; ASGR2 (BioGRID) [PMID 32296183]; ATXN7 (IntAct/BioGRID) [PMID 21078624]; BTNL9 (BioGRID) [PMID 32296183]; CD3E (BioGRID) [PMID 32296183]; CISD3 (IntAct/BioGRID) [PMID 28514442, 33961781]; CLDN2 (BioGRID) [PMID 32296183]; CLEC7A (IntAct/BioGRID) [PMID 25416956, 32296183]; CLSTN1 (IntAct/BioGRID) [PMID 28514442]; CREB3L1 (BioGRID) [PMID 32296183]; CYB5R3 (BioGRID) [PMID 32296183]; DGCR2 (IntAct/BioGRID) [PMID 28514442, 33961781]; DHFR2 (IntAct/BioGRID) [PMID 28514442, 33961781]; EGFL7 (IntAct/BioGRID) [PMID 28514442, 33961781]; EPGN (BioGRID) [PMID 32296183]; FAM131B (BioGRID) [PMID 28514442, 33961781]; FBXO2 (IntAct/BioGRID) [PMID 28514442, 33961781]; FCGR2A (BioGRID) [PMID 32296183]; FSTL1 (IntAct/BioGRID) [PMID 28514442].
ADAM33 interacts with FZD2 (BioGRID) [PMID 33961781]; GALNT12 (IntAct/BioGRID) [PMID 28514442, 33961781]; GGT6 (BioGRID) [PMID 32296183]; HIBADH (BioGRID) [PMID 32296183]; HLA-A (IntAct/BioGRID) [PMID 28514442]; HLA-B (BioGRID) [PMID 33961781]; HLA-C (IntAct/BioGRID) [PMID 28514442, 33961781]; HMOX1 (IntAct/BioGRID) [PMID 28514442, 33961781]; ITGB5 (IntAct/BioGRID) [PMID 28514442, 33961781]; KCNJ8 (IntAct/BioGRID) [PMID 28514442, 33961781]; KIR2DS2 (BioGRID) [PMID 32296183]; KIR3DL3 (BioGRID) [PMID 32296183]; LMNA (BioGRID) [PMID 24623722]; LRP12 (IntAct/BioGRID) [PMID 28514442, 33961781]; LRP5 (IntAct/BioGRID) [PMID 28514442, 33961781]; LRP6 (IntAct/BioGRID) [PMID 28514442, 33961781]; LSR (IntAct/BioGRID) [PMID 28514442, 33961781]; MANEAL (IntAct/BioGRID) [PMID 28514442, 33961781]; MUC1 (BioGRID) [PMID 32296183]; NCR1 (BioGRID) [PMID 32296183]; NETO2 (IntAct/BioGRID) [PMID 28514442, 33961781]; NOTCH3 (IntAct/BioGRID) [PMID 28514442, 33961781]; OPRM1 (BioGRID) [PMID 32296183]; PDF (IntAct/BioGRID) [PMID 28514442]; PIGT (BioGRID) [PMID 33961781].
ADAM33 interacts with PLEKHO1 (BioGRID) [PMID 32296183]; SDF2L1 (IntAct/BioGRID) [PMID 28514442]; SEC11A (BioGRID) [PMID 32296183]; SEMA4F (IntAct/BioGRID) [PMID 28514442, 33961781]; SGCB (BioGRID) [PMID 32296183]; SLC22A23 (BioGRID) [PMID 32296183]; SLC27A3 (IntAct/BioGRID) [PMID 28514442, 33961781]; SLC30A2 (IntAct/BioGRID) [PMID 25416956, 31515488, 32296183]; SLC35E2A (BioGRID) [PMID 32296183]; SLC4A1 (BioGRID) [PMID 32296183]; SOAT1 (IntAct/BioGRID) [PMID 28514442, 33961781]; SPCS1 (BioGRID) [PMID 33961781]; SPINT1 (BioGRID) [PMID 32296183]; STOML3 (BioGRID) [PMID 32296183]; TMBIM6 (IntAct/BioGRID) [PMID 28514442, 33961781]; TMEM106C (BioGRID) [PMID 32296183]; TMEM131 (BioGRID) [PMID 33961781]; TMEM14B (BioGRID) [PMID 32296183]; TMEM237 (BioGRID) [PMID 32296183]; TMEM39A (BioGRID) [PMID 33961781]; TMEM39B (IntAct/BioGRID) [PMID 28514442, 33961781]; TMEM67 (IntAct/BioGRID) [PMID 28514442, 33961781]; TNFSF14 (BioGRID) [PMID 32296183]; TOR3A (IntAct/BioGRID) [PMID 28514442, 33961781]; TTC17 (IntAct/BioGRID) [PMID 28514442, 33961781].
ADAM33 interacts with TYW1 (IntAct/BioGRID) [PMID 28514442]; UBQLN4 (IntAct/BioGRID/HPRD) [PMID 16713569]; VMA21 (BioGRID) [PMID 32296183]; ZDHHC6 (IntAct/BioGRID) [PMID 28514442, 33961781].